Organism: Homo sapiens
Source: miEAA, miRPathDB GO Biological process mature

microRNAs (3):
hsa-miR-107 hsa-miR-497-5p hsa-miR-98-5p

microRNA set: targeting of mRNA for destruction involved in RNA interference
